Organism: Gallus gallus
Source: Gene Ontology annotations
Aspect: molecular function
Evidence codes: IBA biological aspect of ancestor

Genes annotated directly: enables, IBA (6):
STXBP1 SNAP25 UNC13A LOC415414 A0A8V0Y343 VAMP2

GO term: syntaxin-1 binding
Binding to a syntaxin-1 SNAP receptor.
Identifier: GO:0017075
Parent terms: is a syntaxin binding
